calcium ion homeostasis
Caenorhabditis elegans, Gene Ontology annotations

Any process involved in the maintenance of an internal steady state of calcium ions within an organism or cell.

Identifier: GO:0055074
Synonyms: regulation of calcium ion concentration
Parent terms: is a monoatomic cation homeostasis; is a inorganic ion homeostasis
Child terms with annotated genes: intracellular calcium ion homeostasis (40)
Aspect: biological process
Evidence codes: IBA biological aspect of ancestor; IMP mutant phenotype

Genes annotated directly (1):
- csq-1 (Calsequestrin): involved in, IMP PMID:17405817

Genes annotated directly: involved in, IBA (4):
- hop-1 (Presenilin hop-1)
- calm-1 (EF-hand domain-containing protein)
- spe-4 (Presenilin spe-4)
- sel-12 (Presenilin sel-12)

Further genes annotated to more specific terms (40):
- tag-65 (CID domain-containing protein)
- ncx-9 (Mitochondrial sodium/calcium exchanger protein)
- trp-1 (Transient receptor ion channel domain-containing protein;Transient-receptor-potential-like protein)
- mcu-1 (Calcium uniporter protein, mitochondrial)
- F22B5.10 (Calcium load-activated calcium channel homolog)
- catp-5 (Cation-transporting ATPase;Cation-transporting ATPase catp-5)
- emre-1 (Essential MCU regulator, mitochondrial)
- Y92H12A.5 (tRNA (32-2'-O)-methyltransferase regulator THADA)
- pmr-1 (Calcium-transporting ATPase)
- Y41E3.8 (Glycine Rich Secreted Protein)
- ncx-2 (Calx-beta domain-containing protein;Sodium/calcium exchanger membrane region domain-containing protein)
- K09A9.6 (Aspartyl/asparaginy/proline hydroxylase domain-containing protein)
- Y54F10AL.1 (GDT1 family protein)
- ncx-3 (Calx-beta domain-containing protein)
- spe-41 (Transient receptor ion channel domain-containing protein)
- mca-2 (Calcium-transporting ATPase)
- catp-6 (Cation-transporting ATPase 13A3;Cation-transporting P-type ATPase N-terminal domain-containing protein;putative cation-transporting ATPase catp-6)
- sca-1 (Calcium-transporting ATPase)
- pdfr-1 (Calcitonin receptor-like protein 1)
- ccdc-47 (PAT complex subunit CCDC47)
- T07A9.12 (uncharacterized protein)
- ncx-10 (Sodium/calcium exchanger membrane region domain-containing protein)
- catp-7 (Cation-transporting ATPase)
- pdzd-8 (PDZ Domain containing)
- ncx-5 (Sodium/calcium exchanger membrane region domain-containing protein)
- ncx-4 (Sodium/calcium exchanger membrane region domain-containing protein)
- trp-2 (Transient receptor ion channel domain-containing protein)
- micu-3 (EF-hand domain-containing protein)
- mca-3 (Calcium-transporting ATPase)
- ooc-3 (Chloride channel CLIC-like protein 1)
- crt-1 (Calreticulin)
- catp-8 (putative manganese-transporting ATPase catp-8)
- micu-1 (Calcium uptake protein 1 homolog, mitochondrial)
- unc-68 (Ryanodine receptor)
- W01A8.8 (DUF19 domain-containing protein)
- ncx-8 (Sodium/calcium exchanger membrane region domain-containing protein)
- stim-1 (Stromal interaction molecule 1)
- ncx-7 (Putative sodium/calcium exchanger 7)
- mca-1 (Plasma membrane calcium-transporting ATPase mca-1)
- ncx-6 (Putative sodium/calcium exchanger 6)
